Organism: Canis lupus familiaris
Source: miRDB v6.0
Method: targets predicted by MirTarget, scored from 50 to 100; a score above 80 is most likely real

Predicted targets, score 80 to 90 (72):
MRC2, CDH7, EBI3, KLHL12, PLCXD2, PPP2R2D, B3GNT5, UPF3A, B4GAT1, TECPR1, POLK, C26H12orf43, RNF115, TMEM167A, TMEM67, MIX23, SLCO2B1, TFB2M, FGF11, SVIP, APOA5, TMEM50B, HIC2, MATR3, VCPIP1,
HNF1B, GAL3ST3, PRKCH, RPAP2, NDUFAF4, C27H12orf60, TRIAP1, CATSPERE, ZCCHC14, SFXN5, CCDC157, SLC19A2, POGZ, FAP, MOSPD2, ALG2, NAIF1, CALCR, PLA2G2F, STC2, EXOSC2, APBB3, SH2B3, SMC1B, RC3H2,
SLC25A42, IL21R, KLHL1, AMOTL2, NEDD9, EHD1, H2AC2, RBM14, GBA2, AGPAT1, MDM4, NEFM, MIMS2, VGLL3, PML, CREBL2, PTPRD, RAB20, PLCL2, MBD6, MLXIP, TRIM66

Predicted targets, score 90 to 100 (29):
ABCB9, ALS2, C25H8orf58, DENND10, DLAT, ELL, ESD, EXOG, GALNT15, GBX2, GNAT2, IFFO2, INSIG1, KCNK2, KCTD21, LMBR1L, MBOAT7, MIDN, NFXL1, NSD2, PIM2, PTGER4, SAMD4B, SESN1, SLC25A39,
SLC7A4, TAOK1, TMEM161B, VAMP5

Transcript models since retired from RefSeq, score 80 or more (109):
- XM_003639813
- XM_005615879
- XM_005616882
- XM_005617898
- XM_005617949
- XM_005620447
- XM_005620586
- XM_005620679
- XM_005622432
- XM_005622600
- XM_005624306
- XM_005625595
- XM_005626403
- XM_005626404
- XM_005626405
- XM_005626406
- XM_005626407
- XM_005627179
- XM_005628168
- XM_005629040
- XM_005629042
- XM_005629110
- XM_005629111
- XM_005629112
- XM_005629113
- XM_005629115
- XM_005629116
- XM_005629117
- XM_005633499
- XM_005633882
- XM_005634379
- XM_005636118
- XM_005636618
- XM_005639759
- XM_005640545
- XM_005640711
- XM_005641159
- XM_005641407
- XM_014106739
- XM_014107313
- XM_014107648
- XM_014107814
- XM_014107931
- XM_014107932
- XM_014108009
- XM_014108453
- XM_014108770
- XM_014108931
- XM_014108932
- XM_014108933
- XM_014108934
- XM_014108935
- XM_014108936
- XM_014110299
- XM_014110972
- XM_014110973
- XM_014111067
- XM_014111221
- XM_014111598
- XM_014111918
- XM_014111919
- XM_014112273
- XM_014112433
- XM_014113532
- XM_014114838
- XM_014115103
- XM_014115104
- XM_014115438
- XM_014115484
- XM_014115670
- XM_014116395
- XM_014117215
- XM_014117216
- XM_014117217
- XM_014117650
- XM_014117652
- XM_014117660
- XM_014117752
- XM_014117753
- XM_014117754
- XM_014117755
- XM_014117756
- XM_014117757
- XM_014118433
- XM_014118910
- XM_014119571
- XM_014120532
- XM_014120569
- XM_014120821
- XM_014120951
- XM_014121202
- XM_014122026
- XM_014122140
- XM_014122330
- XM_014122331
- XM_014122332
- XM_014122781
- XM_014122784
- XM_532613
- XM_532888
- XM_536302
- XM_537972
- XM_539103
- XM_540838
- XM_845605
- XM_846100
- XM_854614
- XM_855613
- XM_857873

microRNA: cfa-miR-24
